# protein localization to centrosome

Organism: Rattus norvegicus
Source: Gene Ontology annotations
Aspect: biological process
Evidence codes: IBA biological aspect of ancestor; IEA electronic annotation; IGI genetic interaction; IMP mutant phenotype; ISO sequence orthology

A process in which a protein is transported to, or maintained at, the centrosome.

Genes annotated directly (5):
- Disc1 (DISC1 scaffold protein): involved in, IGI with UniProtKB:D4A8B1 (occurs in adrenal gland glandular cell; has input Nin) PMID:18762586; IGI with UniProtKB:D4A8B1 (occurs in adrenal gland glandular cell; has input Pcm1) PMID:18762586; IMP (occurs in adrenal gland glandular cell; has input Pcm1) PMID:18762586
- Ccdc14 (coiled-coil domain containing 14): involved in, IBA; ISO
- Stil (STIL, centriolar assembly protein): acts upstream of or within, ISO | involved in, IBA
- Cep192 (centrosomal protein 192): involved in, IEA; IBA; ISO
- 4933427D14Rikl (RIKEN cDNA 4933427D14 gene like): involved in, IBA; IEA; ISO

Genes annotated directly: acts upstream of or within, ISO (8):
Aurka, Cep63, Cep83, Csnk1d, Dctn2, Htt, Mapre1, Mcph1

Genes annotated directly: involved in, IEA; ISO (5):
Cep131 Cep250 Cep78 Pibf1 Trim69

Genes annotated directly: involved in, ISO (4):
- Stk3 (serine/threonine kinase 3)
- Snx10 (sorting nexin 10)
- Bbs4 (Bardet-Biedl syndrome 4)
- Spag5 (sperm associated antigen 5)

Genes annotated directly: acts upstream of or within, ISO | involved in, IEA; ISO (4):
- Hook3 (hook microtubule-tethering protein 3)
- Cep350 (centrosomal protein 350)
- C2cd3 (C2 domain containing 3 centriole elongation regulator)
- Pcm1 (pericentriolar material 1)

Further genes annotated to more specific terms (3):
- Golgb1 (golgin B1)
- Lrrc45 (leucine rich repeat containing 45)
- Nudcd3 (NudC domain containing 3)

Identifier: GO:0071539
Synonyms: protein localisation to centrosome
Parent terms: is a protein localization to microtubule organizing center
Child terms with annotated genes: protein localization to centriolar satellite (1); protein localization to pericentriolar material (2)
